sufentanil
Rattus norvegicus, DrugCentral

Targets (4):
- Sigmar1 (sigma non-opioid intracellular receptor 1): pKi 10.7; gpcr
- Oprm1 (opioid receptor, mu 1): pKi 9.66; gpcr
- Oprd1 (opioid receptor, delta 1): pKi 10.7; gpcr
- Oprk1 (opioid receptor, kappa 1): pKi 10.7; gpcr
